# PD178009

Organism: Homo sapiens
Source: Probes & Drugs

Targets (5):
- CTRC (chymotrypsin C): biochemical pActivity 6.9
- ELANE (elastase, neutrophil expressed): biochemical pActivity 6.98
- F2 (coagulation factor II, thrombin): biochemical pActivity 5.55
- KLKB1 (kallikrein B1): biochemical pActivity 5.24
- PLAU (plasminogen activator, urokinase): biochemical pActivity 5.58
